Organism: Homo sapiens
Source: miEAA, GO Annotations indirect mature

microRNAs (340):
hsa-let-7a-5p, hsa-let-7b-5p, hsa-let-7c-5p, hsa-let-7d-5p, hsa-let-7e-5p, hsa-let-7f-5p, hsa-let-7g-5p, hsa-let-7i-5p, hsa-miR-1-3p, hsa-miR-100-5p, hsa-miR-101-3p, hsa-miR-101-5p, hsa-miR-105-5p, hsa-miR-106a-3p, hsa-miR-106a-5p, hsa-miR-106b-5p, hsa-miR-10b-5p, hsa-miR-122-5p, hsa-miR-1233-5p, hsa-miR-1234-3p, hsa-miR-124-3p, hsa-miR-125a-5p, hsa-miR-125b-5p, hsa-miR-126-3p, hsa-miR-128-3p,
hsa-miR-1286, hsa-miR-1293, hsa-miR-1298-5p, hsa-miR-130a-3p, hsa-miR-130b-3p, hsa-miR-133b, hsa-miR-1343-3p, hsa-miR-135b-5p, hsa-miR-138-5p, hsa-miR-139-5p, hsa-miR-140-5p, hsa-miR-143-3p, hsa-miR-144-3p, hsa-miR-148b-3p, hsa-miR-149-3p, hsa-miR-149-5p, hsa-miR-150-5p, hsa-miR-151a-3p, hsa-miR-155-5p, hsa-miR-16-5p, hsa-miR-17-5p, hsa-miR-181a-2-3p, hsa-miR-181a-5p, hsa-miR-181b-5p, hsa-miR-181c-5p,
hsa-miR-181d-5p, hsa-miR-1825, hsa-miR-1827, hsa-miR-184, hsa-miR-185-3p, hsa-miR-185-5p, hsa-miR-186-3p, hsa-miR-188-5p, hsa-miR-192-3p, hsa-miR-192-5p, hsa-miR-193a-5p, hsa-miR-193b-3p, hsa-miR-193b-5p, hsa-miR-196a-5p, hsa-miR-196b-5p, hsa-miR-197-3p, hsa-miR-1973, hsa-miR-199a-3p, hsa-miR-199a-5p, hsa-miR-199b-5p, hsa-miR-19a-3p, hsa-miR-19b-3p, hsa-miR-203a-3p, hsa-miR-205-5p, hsa-miR-206,
hsa-miR-20a-5p, hsa-miR-20b-5p, hsa-miR-214-3p, hsa-miR-218-5p, hsa-miR-22-3p, hsa-miR-224-5p, hsa-miR-23a-3p, hsa-miR-2467-5p, hsa-miR-26b-5p, hsa-miR-27a-3p, hsa-miR-27a-5p, hsa-miR-27b-3p, hsa-miR-299-3p, hsa-miR-301a-3p, hsa-miR-301b-3p, hsa-miR-302a-3p, hsa-miR-302b-3p, hsa-miR-302c-3p, hsa-miR-302d-3p, hsa-miR-302e, hsa-miR-30a-3p, hsa-miR-30d-3p, hsa-miR-30e-3p, hsa-miR-3130-5p, hsa-miR-3135b,
hsa-miR-3150b-3p, hsa-miR-3154, hsa-miR-3156-3p, hsa-miR-3159, hsa-miR-3170, hsa-miR-3174, hsa-miR-3179, hsa-miR-3187-3p, hsa-miR-3188, hsa-miR-3191-5p, hsa-miR-32-5p, hsa-miR-320a-3p, hsa-miR-320e, hsa-miR-326, hsa-miR-329-5p, hsa-miR-330-5p, hsa-miR-335-5p, hsa-miR-340-5p, hsa-miR-342-5p, hsa-miR-34a-5p, hsa-miR-3606-5p, hsa-miR-3616-5p, hsa-miR-363-5p, hsa-miR-3652, hsa-miR-365a-3p,
hsa-miR-365b-3p, hsa-miR-3663-5p, hsa-miR-3666, hsa-miR-3671, hsa-miR-3681-5p, hsa-miR-3692-3p, hsa-miR-372-3p, hsa-miR-373-3p, hsa-miR-374b-5p, hsa-miR-375-3p, hsa-miR-378a-3p, hsa-miR-378b, hsa-miR-378c, hsa-miR-378d, hsa-miR-378e, hsa-miR-378f, hsa-miR-378h, hsa-miR-378i, hsa-miR-382-3p, hsa-miR-3925-3p, hsa-miR-3926, hsa-miR-3975, hsa-miR-409-3p, hsa-miR-422a, hsa-miR-4277,
hsa-miR-4295, hsa-miR-4300, hsa-miR-4301, hsa-miR-4323, hsa-miR-4430, hsa-miR-4433a-5p, hsa-miR-4433b-5p, hsa-miR-4434, hsa-miR-4435, hsa-miR-4436b-5p, hsa-miR-4458, hsa-miR-4464, hsa-miR-4482-5p, hsa-miR-4483, hsa-miR-4487, hsa-miR-4491, hsa-miR-4499, hsa-miR-4500, hsa-miR-4505, hsa-miR-4516, hsa-miR-451a, hsa-miR-4530, hsa-miR-4531, hsa-miR-454-3p, hsa-miR-4634,
hsa-miR-4638-3p, hsa-miR-4640-5p, hsa-miR-4649-3p, hsa-miR-4657, hsa-miR-4668-5p, hsa-miR-4684-3p, hsa-miR-4689, hsa-miR-4695-3p, hsa-miR-4701-5p, hsa-miR-4707-5p, hsa-miR-4716-5p, hsa-miR-4722-5p, hsa-miR-4726-5p, hsa-miR-4742-3p, hsa-miR-4748, hsa-miR-4755-3p, hsa-miR-4757-3p, hsa-miR-4757-5p, hsa-miR-4768-3p, hsa-miR-4768-5p, hsa-miR-4781-3p, hsa-miR-4784, hsa-miR-4795-5p, hsa-miR-485-5p, hsa-miR-490-5p,
hsa-miR-494-3p, hsa-miR-495-3p, hsa-miR-496, hsa-miR-497-5p, hsa-miR-504-3p, hsa-miR-515-5p, hsa-miR-5189-3p, hsa-miR-518a-5p, hsa-miR-518c-5p, hsa-miR-5193, hsa-miR-519d-3p, hsa-miR-519d-5p, hsa-miR-519e-5p, hsa-miR-520a-3p, hsa-miR-520b-3p, hsa-miR-520c-3p, hsa-miR-520d-3p, hsa-miR-520e-3p, hsa-miR-520g-3p, hsa-miR-520h, hsa-miR-526b-3p, hsa-miR-527, hsa-miR-532-3p, hsa-miR-542-3p, hsa-miR-548aw,
hsa-miR-548s, hsa-miR-548u, hsa-miR-5587-3p, hsa-miR-5591-5p, hsa-miR-5695, hsa-miR-5703, hsa-miR-573, hsa-miR-574-5p, hsa-miR-5787, hsa-miR-580-3p, hsa-miR-582-3p, hsa-miR-582-5p, hsa-miR-584-3p, hsa-miR-588, hsa-miR-607, hsa-miR-6073, hsa-miR-6077, hsa-miR-6080, hsa-miR-6090, hsa-miR-6124, hsa-miR-6131, hsa-miR-615-3p, hsa-miR-625-3p, hsa-miR-626, hsa-miR-637,
hsa-miR-644a, hsa-miR-646, hsa-miR-6503-3p, hsa-miR-6508-3p, hsa-miR-6509-3p, hsa-miR-6512-3p, hsa-miR-652-3p, hsa-miR-654-3p, hsa-miR-656-5p, hsa-miR-660-3p, hsa-miR-663b, hsa-miR-6720-5p, hsa-miR-6726-5p, hsa-miR-6728-3p, hsa-miR-6736-3p, hsa-miR-6744-3p, hsa-miR-6745, hsa-miR-6747-3p, hsa-miR-6748-5p, hsa-miR-6751-5p, hsa-miR-6752-3p, hsa-miR-6752-5p, hsa-miR-6756-5p, hsa-miR-6759-5p, hsa-miR-6763-3p,
hsa-miR-6764-3p, hsa-miR-6766-5p, hsa-miR-6770-5p, hsa-miR-6778-3p, hsa-miR-6778-5p, hsa-miR-6783-3p, hsa-miR-6787-3p, hsa-miR-6791-3p, hsa-miR-6793-5p, hsa-miR-6801-3p, hsa-miR-6803-5p, hsa-miR-6807-5p, hsa-miR-6808-5p, hsa-miR-6810-3p, hsa-miR-6814-5p, hsa-miR-6817-3p, hsa-miR-6824-3p, hsa-miR-6827-5p, hsa-miR-6829-3p, hsa-miR-6832-5p, hsa-miR-6833-3p, hsa-miR-6835-5p, hsa-miR-6836-3p, hsa-miR-6840-3p, hsa-miR-6842-5p,
hsa-miR-6843-3p, hsa-miR-6848-3p, hsa-miR-6849-3p, hsa-miR-6849-5p, hsa-miR-6855-5p, hsa-miR-6857-3p, hsa-miR-6858-5p, hsa-miR-6859-3p, hsa-miR-6864-5p, hsa-miR-6866-3p, hsa-miR-6870-3p, hsa-miR-6873-3p, hsa-miR-6876-3p, hsa-miR-6878-3p, hsa-miR-6884-5p, hsa-miR-6890-5p, hsa-miR-6893-5p, hsa-miR-708-5p, hsa-miR-7107-5p, hsa-miR-7108-5p, hsa-miR-711, hsa-miR-7110-3p, hsa-miR-7110-5p, hsa-miR-7161-5p, hsa-miR-744-5p,
hsa-miR-7515, hsa-miR-8081, hsa-miR-8083, hsa-miR-8087, hsa-miR-873-3p, hsa-miR-920, hsa-miR-921, hsa-miR-92a-3p, hsa-miR-92b-3p, hsa-miR-93-5p, hsa-miR-940, hsa-miR-9500, hsa-miR-98-5p, hsa-miR-99a-5p, hsa-miR-99b-5p

microRNA set: negative regulation of macroautophagy (GO:0016242)
